response to lithium ion
Homo sapiens, miEAA, miRPathDB GO Biological process mature

microRNAs (4):
hsa-miR-132-3p, hsa-miR-138-5p, hsa-miR-199a-3p, hsa-miR-199a-5p
